Patent ductus arteriosus - persisting type
Homo sapiens, Enrichr library DisGeNET

Set type: genes associated with a disease
Resource: https://www.disgenet.org

Genes (14):
VEGFA, CYP2C9, ACTA2, MTHFR, MBL2, CD14, AGTR1, PTGIS, MYH11, NFATC1, MBL3P, ACE, MATR3, G6PC3
